Organism: Homo sapiens
Source: miEAA, miRTarBase mature

microRNAs (3):
hsa-miR-149-5p, hsa-miR-375-3p, hsa-miR-9-5p

microRNA set: PIGB
